GO term: regulation of autophagy of mitochondrion
Species: Bos taurus
Database: Gene Ontology annotations
Description: Any process that modulates the frequency, rate or extent of mitochondrion degradation by an autophagic process.
Identifier: GO:1903146
Parent terms: is a regulation of autophagy
Regulates: regulates autophagy of mitochondrion
Child terms with annotated genes: regulation of mitophagy (16); negative regulation of autophagy of mitochondrion (2); positive regulation of autophagy of mitochondrion (13)
Aspect: biological process
Evidence codes: IEA electronic annotation

Genes annotated directly (1):
- HTRA2 (HtrA serine peptidase 2): involved in, IEA

Further genes annotated to more specific terms (18):
HDAC6, MUL1, HTT, UBE2A, DNM1L, CAMKK2, FBXL4, HK2, SLC25A5, AMBRA1, NOD2, FBXO7, CDC37, FBXW7, SREBF1, PPTC7, DELE1, SLC25A4
